Organism: Homo sapiens
Source: Enrichr library GO Biological Process 2026
Set type: genes annotated to a Gene Ontology biological process
Resource: http://www.geneontology.org/

Genes (12):
- ERI1 (exoribonuclease 1)
- ERI2 (ERI1 exoribonuclease family member 2)
- ERI3 (ERI1 exoribonuclease family member 3)
- EXOSC10 (exosome component 10)
- EXOSC2 (exosome component 2)
- EXOSC3 (exosome component 3)
- EXOSC7 (exosome component 7)
- EXOSC8 (exosome component 8)
- EXOSC9 (exosome component 9)
- REXO1 (RNA exonuclease 1 homolog)
- REXO5 (RNA exonuclease 5)
- RPS21 (ribosomal protein S21)

Gene list: RRNA 3'-End Processing (GO:0031125)
